Organism: Danio rerio
Source: FishEnrichr library GO Biological Process GeneRIF Predicted zscore
Set type: genes predicted for the term from their co-expression with genes already linked to it

Genes (118):
- kdr (kinase insert domain receptor (a type III receptor tyrosine kinase))
- rnf207b (ring finger protein 207b)
- smad1 (SMAD family member 1)
- mcamb (melanoma cell adhesion molecule b)
- gli2a (GLI family zinc finger 2a)
- fzd2 (frizzled class receptor 2)
- lrrc39 (leucine rich repeat containing 39)
- mmp14a (matrix metallopeptidase 14a (membrane-inserted))
- hspb11 (heat shock protein, alpha-crystallin-related, b11)
- acvrl1 (activin A receptor like type 1)
- ednraa (endothelin receptor type Aa)
- nkx2-5 (NK2 homeobox 5)
- krt8 (keratin 8)
- klf6a (KLF transcription factor 6a)
- cemip2 (cell migration inducing hyaluronidase 2)
- trim63a (tripartite motif containing 63a)
- fgfr2 (fibroblast growth factor receptor 2)
- popdc1 (popeye domain cAMP effector 1)
- hspb7 (heat shock protein family B (small) member 7)
- spry4 (sprouty homolog 4 (Drosophila))
- col1a1b (collagen, type I, alpha 1b)
- ajuba (ajuba LIM protein)
- myh10 (myosin, heavy chain 10, non-muscle)
- ehd1b (EH domain containing 1b)
- cyp26b1 (cytochrome P450 family 26 subfamily B member 1)
- pdgfra (platelet-derived growth factor receptor, alpha polypeptide)
- tbx5a (T-box transcription factor 5a)
- ackr3b (atypical chemokine receptor 3b)
- gna12a (G protein subunit alpha 12a)
- foxc1a (forkhead box C1a)
- dtnba (dystrobrevin, beta a)
- adgra2 (adhesion G protein-coupled receptor A2)
- wls (Wnt ligand secretion mediator)
- ephb4b (eph receptor B4b)
- ccdc80 (coiled-coil domain containing 80)
- cav1 (caveolin 1)
- efnb2b (ephrin B2b)
- il6st (interleukin 6 cytokine family signal transduce)
- net1 (neuroepithelial cell transforming 1)
- selenon (selenoprotein N)
- igf2b (insulin like growth factor 2b)
- fbn3 (fibrillin 3)
- plxnb2a.1 (plexin b2a, tandem duplicate 1)
- itgb1a (integrin subunit beta 1a)
- yap1 (Yes1 associated transcriptional regulator)
- ism1 (isthmin 1)
- cdh2 (cadherin 2, type 1, N-cadherin (neuronal))
- kdrl (kinase insert domain receptor like)
- serpine1 (serpin peptidase inhibitor, clade E (nexin, plasminogen activator inhibitor type 1), member 1)
- ppp2r3a (protein phosphatase 2, regulatory subunit B'', alpha)
- sdc2 (syndecan 2)
- inppl1a (inositol polyphosphate phosphatase like 1a)
- tgfb3 (transforming growth factor, beta 3)
- fzd7a (frizzled class receptor 7a)
- msna (moesin a)
- mmp2 (matrix metallopeptidase 2)
- itga5 (integrin subunit alpha 5)
- zeb1b (zinc finger E-box binding homeobox 1b)
- ldb3a (LIM domain binding 3a)
- frem1b (Fras1 related extracellular matrix 1b)
- gata6 (GATA binding protein 6)
- dusp6 (dual specificity phosphatase 6)
- notch1b (notch receptor 1b)
- sox9a (SRY-box transcription factor 9a)
- myo18ab (myosin XVIIIA b)
- crip2 (cysteine rich protein 2)
- hes1 (hes family bHLH transcription factor 1)
- lamb1a (laminin subunit beta 1a)
- heg1 (heart development protein with EGF like domains 1)
- kcnh6a (potassium voltage-gated channel subfamily H member 6a)
- cdh5 (cadherin 5)
- mical2a (microtubule associated monooxygenase, calponin and LIM domain containing 2a)
- bmp10 (bone morphogenetic protein 10)
- msrb3 (methionine sulfoxide reductase B3)
- vclb (vinculin b)
- foxc1b (forkhead box C1b)
- mdka (midkine a)
- trpv4 (transient receptor potential cation channel, subfamily V, member 4)
- meis1b (Meis homeobox 1 b)
- col18a1a (collagen type XVIII alpha 1 chain a)
- plod1a (procollagen-lysine, 2-oxoglutarate 5-dioxygenase 1a)
- jam3b (junctional adhesion molecule 3b)
- gata5 (GATA binding protein 5)
- sparc (secreted protein, acidic, cysteine-rich (osteonectin))
- amotl2a (angiomotin like 2a)
- prdm5 (PR domain containing 5)
- kank3 (KN motif and ankyrin repeat domains 3)
- boc (BOC cell adhesion associated, oncogene regulated)
- tnnt2a (troponin T type 2a (cardiac))
- myo1cb (myosin Ic, paralog b)
- tpm4a (tropomyosin 4a)
- ephb4a (eph receptor B4a)
- slit3 (slit homolog 3 (Drosophila))
- tmem88a (transmembrane protein 88 a)
- creb3l2 (cAMP responsive element binding protein 3 like 2)
- fgf3 (fibroblast growth factor 3)
- tbx20 (T-box transcription factor 20)
- notch3 (notch receptor 3)
- fermt2 (FERM domain containing kindlin 2)
- hey1 (hes related family bHLH transcription factor with YRPW motif 1)
- popdc2 (popeye domain cAMP effector 2)
- akt2 (AKT serine/threonine kinase 2)
- gas6 (growth arrest specific 6)
- rock2a (rho-associated, coiled-coil containing protein kinase 2a)
- hspg2 (heparan sulfate proteoglycan 2)
- jdp2b (Jun dimerization protein 2b)
- hmcn2 (hemicentin 2)
- mustn1b (musculoskeletal, embryonic nuclear protein 1b)
- eng (endoglin)
- actc2 (actin, alpha, cardiac muscle 2)
- actn2b (actinin, alpha 2b)
- itga8 (integrin subunit alpha 8)
- s1pr1 (sphingosine-1-phosphate receptor 1)
- pard6gb (par-6 family cell polarity regulator gamma b)
- ltbp3 (latent transforming growth factor beta binding protein 3)
- unc45b (unc-45 myosin chaperone B)
- cdon (cell adhesion associated, oncogene regulated)
- mmp14b (matrix metallopeptidase 14b (membrane-inserted))

Gene set: proteoglycan biosynthetic process (GO:0030166)
